Organism: Homo sapiens
Source: Enrichr library Rummagene signatures
Set type: gene sets mined from supplementary tables of open-access papers
Resource: https://rummagene.com/

Labelled up (177):
GAS2L1, GAS7, CMPK2, TNFSF10, NPL, APOC1, RIN2, GNAQ, CEBPD, GBP3, GUCY1A1, SPRED1, AXL, ALDH2, AIF1, SLAMF8, PLSCR1, ALDH1A1, CD163, PRKCH, FCER1G, PTTG1IP, FOSL2, MAFB, HNMT,
TCIM, LAIR2, FCHO2, MT2A, TFPI, FNIP2, FYB1, GBP2, IL7R, TNFRSF1A, QKI, CEBPB, MS4A6E, CCL5, NIBAN1, TIMP2, PRRX1, ANXA1, CSF3R, NRIP1, CHST11, MICAL2, TNFSF13B, CCR1, SMCO4,
IL13RA1, C1S, RASSF4, CSF1R, DPYD, RTN1, CTSB, FGL2, ABCA1, CXCL13, CCR5, MS4A7, FBXO32, CTSD, TGFBI, PTPRM, SERPING1, SLC1A3, LEPROT, CXCL12, TCF7L2, ANTXR2, ITGAX, FCGR2B, TIMP1,
RAB31, MS4A6A, EPSTI1, SCARB2, VSIG4, ADGRE2, KLF9, SPIDR, TFEC, CCL8, ARHGAP18, LCP2, DSE, MITF, IFITM3, ACSL1, PNKD, ITGAM, IFITM2, CPM, AAK1, NUPR1, LAMP2, GPR137B, TLR2,
LGALS3, LGMN, FMNL2, ITPRIPL2, MRC1, GIMAP7, GIMAP1, CRY1, KCTD12, PLXDC2, ADAMTS2, LAIR1, KCNMA1, RBPMS, ANXA4, MGAT4A, EPB41L3, GASK1B, NFIC, C1QB, DUSP4, STOM, GLIPR2, ATXN1, PLXND1,
MT1X, DAB2, GPX3, LAMP3, ADGRE5, TYROBP, GSN, DKK3, PAM, MAF, FCGR2C, GBP1, RBM47, DOCK4, SLC39A8, MCTP1, SPSB1, NOTCH2, LAMB1, LATS2, FPR1, GLUL, SHTN1, LPAR1, FCGR3B,
DMXL2, SOCS3, CLEC7A, SERPINA1, ABI3BP, ACVRL1, FCGR2A, KLF3, C3, PARVA, RUNX2, EPAS1, MYOF, CYP1B1, RNF130, FCGR3A, S100A11, CCL2, S100A8, HAVCR2, DEPP1, SNX9, HS3ST3B1, LPCAT2, CTSK,
ITGB2, LST1

Gene list: PMC7938316-Table 2.xlsx-Sheet1-UP-181
Study: PMC7938316
